G122
Homo sapiens, Harmonizome dataset Klijn et al., Nat. Biotechnol., 2015 Cell Line Gene Expression Profiles

cell line derived from brain (Klijn et al., Nat. Biotechnol., 2015)

Set type: cell line
Association: gene-cell line associations by differential expression of gene across cell lines
Measurement: gene expression by RNA-seq

High expression (724):
PPP1CB SV2A EIF4G1 DIPK1A EMC1 SLC22A23 PSRC1 AP2M1 LRP8 SLC25A18 STON1 CC2D1B DHCR24 STON1-GTF2A1L CAPS DPYD ADAM17 NES CELSR2 SSX2IP SLC2A12 KBTBD6 SNX7 GASK1B MAGEF1
SESN3 SERBP1 SLC25A44 MAP1A ANKRD65 ITM2B GPC1 SORT1 UBXN7 TMCC1 ABCC1 TRIM45 SLC6A6 TKT PIGZ TAB2 FAM131A PRSS12 IPO9 INAFM1 PIPOX DISP1 IGF2R SCUBE3 MCM3AP
GFOD1 CHN1 PRPF38A ADGRV1 BCL9 GSTM2 MAN1A2 TOGARAM2 PLPP1 PLEKHG1 LOC100287049 AHCYL1 TIMM8A COLGALT2 MTF1 PLXND1 PURB SCHIP1 MAPRE3 WDR47 KCTD12 ABCF3 SKIC8 ADAMTS4 IQCJ-SCHIP1
PGM5P2 TAF13 GCLM UBAP2L IMPA2 TTLL7 GSTM1 TNK2-AS1 KIFAP3 SLC16A1 CAND2 C1orf52 PSD3 NXPE3 GPM6B DVL3 RNF168 MOV10 DAPK2 TCEANC2 NRCAM RPA1 USP19 PGM2L1 LAMP2
IGF1R SHC1 LRRC8D PRDX1 NUCKS1 MALT1 AEBP2 LOC642852 MCM3AP-AS1 CCDC71 CLCC1 TPST1 ABCD3 DHFR TP73 INKA2 ASH1L PCNT ZBTB20 SCAMP3 WDR3 MAGI3 C21orf58 LMLN XPR1
TFRC HACD2 SPIN2B LOC100507412 CYTH3 TAF15 HAP1 PRPSAP1 NFIC ENAH MFN1 PIDD1 BTBD9 QRICH2 MAP1B CCNB3 SLC30A7 TPM3 PCYT1A CSPG5 EXTL2 NCBP2AS2 SNAPIN NACC2 CACHD1
C6orf89 KTI12 ZNF609 GCNT2 FBXO45 PRKAR2A NUP210L ARRDC1-AS1 RADX SPARCL1 UBQLN2 TRIM54 FAM20B MORN1 RHBDL1 TMTC4 DEPDC1 KLHL27 CLCN2 TMCC2 NUP210 SELENOF ACSBG1 ARNT ECHDC2
NRDC CNN3 PYGO2 MIR4657 CSF1 MIR555 CLU NDUFB5 ATPAF1 PI4KB MLLT11 VGLL4 POFUT2 TOR1AIP2 SENP5 RRAGC MORF4L1 FLOT2 LRCH3 ARPC5 LDLRAD4 FSIP1 ZSWIM9 SLC71A1 GSTM4
GNAI3 SPECC1 FUBP3 ACAP2 C1orf54 SENP2 CAMSAP2 RPS6KC1 IGSF3 COBLL1 KBTBD7 RTCA-AS1 OAZ2 GSTM3 NCBP2 ZZZ3 LOC100129534 RBBP7 PSMD2 SPHK1 MAP6D1 MARCHF1 AMIGO1 RIT1 ASH1L-AS1
TP53BP1 RHOT2 PAQR6 UHMK1 UQCRH PLXNA2 EPHX1 FBXO32 EEF2K REEP2 PHTF1 DBT PGAM2 PGRMC1 USP33 LOC100129033 NPHP4 ARPP19 SNORA14B TM2D1 SMG5 ZRANB2 C6orf120 YWHAG LRRC58
IL17RC ISG20L2 SLC27A3 MRPS21 LRRC8B SNORD55 PHF23 STXBP3 AMOT PRMT6 POLR2H ATXN1 PMP22 TTC13 POGLUT1 PDIA5 ST7L PRRT2 TMEM161B-DT PTK7 PLEKHA4 ARID5B C1RL POMGNT1 TAF5L
TMEM44-AS1 BICD1 ZBTB7B TUBB YEATS2 RNF220 SREBF1 LAMC1 SULT1A1 FAM219A DCUN1D1 PJA2 TRMT2A CCDC142 LOC100133286 FPGT-TNNI3K B3GAT3 APC2 CRTC2 LPP-AS2 GOLIM4 RGL1 NIBAN1 SCAP SACS
PHC3 PANX2 SNHG21 ARIH2OS SUPT6H GEMIN8P4 NFIX PSMD4 HEATR5A FAM120C NUMBL IQGAP3 DHX30 DSTYK C1orf198 CYB5R5 TLN2 GPR162 ARIH2 AKAP12 ADCY5 SPPL2A SPAG16 CCDC50 ABCB6
CHERP MIR3655 WDR6 LYST ITGB8 SYT11 SLC4A7 COL4A3 MIR3615 PRCC LRRC41 NOTCH2 ZXDA ERI3 TOM1L2 INTS1 UTRN PRKDC TMED4 APH1A RING1 LOC100291105 DYRK3 CYB561D1 TMCO1
HS2ST1 MECP2 NKIRAS1 RLIM CTSB ETV3 IFT122 GPATCH4 TTC4 DCLRE1B LOC100507131 FAM199X ERMAP CREG1 NPB IFITM10 ZNF691 TOR1B ZNF687 ACTL6A SLC27A1 RBSN CFAP119 SNRPE ITPR1
ARL15 MIR4321 MROH7-TTC4 ADGRB2 KHDC4 PALLD DPM3 YBX1 ARHGAP18 TBCCD1 RIPK1 FEZ1 ZBTB4 DNAJB4 GNL1 PIH1D1 PPIL2 CEP97 MKNK1 RBM20 SEPTIN4 PLXNB1 RNF24 MED31 PIGS
GJA9 GOLGA7 ROM1 MFAP1 PIK3R2 LOC100507564 FBXL18 THBS4 GORAB EGF MIR632 PARP1 MIR4442 UMPS RAB29 EFNB2 ZNF436 DNAAF19 UNK PPP4C TUBB4A ZNF436-AS1 SLIT2 LAMB2 TOE1
IL17RA SRRM3 PSMB4 ANKRD13C DR1 CAMK1 STAT3 B4GALT2 LTAP1 ZYG11B COL4A4 YJEFN3 ATG9A WDR26 EDC3 SETMAR LRFN1 SNAP47 PIK3CA NOMO3 GPR19 AJM1 ANXA2 TNRC6A PHRF1
KATNAL1 LOC100506518 CCDC157 YBEY CYB5R1 NRAS GTF2A2 HIP1 CCP110 SNX1 SNUPN LINC00482 CKS1B FXR1 CCDC102B PBXIP1 DDA1 RHBDL3 NHERF1 TRMT13 LIX1L RPAP1 LOC730081 TSNAX IPO13
RUSC1 EPB41L1 CIAO2A SHOX2 SUMO2 REEP1 EID1 PODXL CDKN2C SF3B4 BAIAP2-DT VMAC SLC34A3 CEND1 BACE1-AS KIRREL1 ITPA POMGNT2 KIAA0319 GPAT4 USP1 BBX C1S XXYLT1 LINC01023
UCK2 NR2C2 KLHDC3 CDON DCBLD1 LOC220729 ELK4 CD58 NSL1 MFSD2A SPC24 FOXJ3 CBR1 ACVR2A TRIM16L AKR1C3 USP9X ZNF148 EXOC7 UTP11 CHST3 BTBD1 ELK1 LYSMD1 ADPGK-AS1
AASS UNKL SH3BP5L SIX5 GABPB1-AS1 FKRP RFX5 VPS45 GPATCH2 MCC SMIM13 LPGAT1 HERC2 CXADR NASP TXLNA THBS3 C22orf23 MAP4 LGR4 SLC7A11 HPSE LOC646021 ADCY3 NFYC-AS1
PABIR3 DEAF1 RPF1 FANCE NRBP2 ARHGAP35 DHX8 CSDE1 MFSD11 ZFX C1R GINS4 SSR2 PMVK NTN1 ANKDD1A DHRS11 PMF1-BGLAP ANKFY1 IKBKB CENPB LZTS3 KLHL41 EIF2B5 NCSTN
MAPT P3H4 ECT2 MTX1 TNK2 KLHL24 ZMPSTE24 CA11 UBL7 OGG1 MAP3K7 MACF1 DDR2 CENPF PKD1L2 TTYH3 ENDOD1 PIP5K1A CIC HYPK GDAP2 GEM AKT3 IREB2 ATXN7L2
BACE1 B3GNT1 AMPD2 NR2F1 GPAA1 USP2 LOC100093631 FLJ22184 CEP131 SHISA4 EEFSEC EDEM3 FLNA ITGA7 HELZ RUBCN ARL6IP6 DDX46 MAFG NIM1K MIGA1 BTBD19 SFT2D2 ZNF281 SCARA3
NAT14 CTDSPL2 MAGOH FARSA COMMD4 RNF11 CAT ANO8 RBM38 LOC100287944 CMPK1 ATP6V1A MEA1 MAP3K13 SEMA6C FBLN1 HSD11B1L TBPL1 CD276 ANP32E ABHD8 HSPB1 AGL LOC391322 ARMH4
MEIS2 WRAP73 SEMA4F LRP12 SNIP1 NEDD9 GNRH2 LOC100129550 DAG1 IARS2 GRIP2 JAKMIP3 POLA1 ABCC2 FAM53C KIAA1958 IFT25 MAST1 TMPRSS5 GALNT2 MKNK1-AS1 CASKIN2 ARRDC4 TFB2M TIMM17A
NPR2 PSMA5 THAP7 FGFRL1 CHAF1B PRAF2 ADAM19 IL10RB ZBTB11-AS1 RIC8A AMH PKM LMOD1 INPP5K ATP1A1 PLOD2 MFAP3 GPRASP2 MRPL47 MRC2 PRRT3 NOTCH1 HEATR1 OGFRL1 PAFAH1B1
DHX36 DMAP1 CP PSMD12 BCAN LOC100507670 TBC1D2B DEGS1 VCL DMWD ALOX12 ZNF532 STRIP1 NBEA PRRC2A LSS CSNK1G1 H1-2 HEY1 TKTL1 C1QL1 TJAP1 NDC1 SEC22C

Low expression (735):
LOC285074, TIMM9, BRAP, SLC25A30, FAM107B, RNF149, HEATR4, WAPL, RAB11FIP1, GLUD1, SNORA9, RIOX1, PAAF1, RTRAF, CD55, GLUD2, RPL36AL, TAS2R19, MT-TK, C12orf60, TFCP2, GHITM, PRKRA, H2BC13, PNPO,
SLC35B1, AMHR2, CDKL5, SNORA2C, ZFAS1, ZFP1, SNW1, LOC286190, BCL2A1, DHRS4L2, MT-TS1, KIAA0586, TRAPPC2L, CCDC175, SPATA7, TOMM20L, DNAH6, TOP1P1, TNFRSF10A-DT, TES, SNHG15, NDUFA9, FAM24B-CUZD1, METTL1, TNFRSF10A,
SNHG8, VRK2, PTGDR2, GRSF1, GUF1, PPP2R2D, DAAM1, TESMIN, MPHOSPH6, NIPAL1, USP43, KANSL2, SIGIRR, LOC646778, SLC2A13, MRPL1, POC1B, CHMP2B, ISCU, ZNF23, FBXO7, C4orf36, H2AJ, NEO1, DORIP1,
ZNF616, NOPCHAP1, FHIP1A, SLC25A39, INTS13, SMC1B, KLLN, LACTB2, ZNF354A, KLF11, N4BP3, RSPO1, ARPC3, FTCDNL1, C10orf143, CARMIL2, PRDM11, SHLD2, PUS7L, MT-TM, PPP2R3B, PTPRG, PDE5A, SLC25A16, LINC02901,
CNOT2, PTPN3, USP15, CMTR2, ABCA15P, VSIR, NEMF, ZNF823, RPS6KA2, FABP5, LINC03124, ZNF267, INTS12, TMEM260, DCTN2, HSPA2, TXK, DHRS4L1, YARS2, IFT46, TMEM18, STPG1, EMC8, CCSER2, PAFAH2,
CDNF, SUPV3L1, ANKH, AHR, C11orf65, TYSND1, SOX7, MIR1244-1, CACNA1C, ZNF563, FZD6, SDHB, RAB5B, ATAD1, SLC7A6OS, WARS1, NOAZFP, RPS29, CCNB1IP1, RAB6A, VAC14, RP9, WBP11, SNORA68, MRPS35,
PRR5, LOC100293704, FAM53A, LIAS, NCK2, BOLA1, TTN, MT-TF, MSL3B, NUTM2A-AS1, RIOK2, PDLIM1, KCNK7, CEBPZOS, ENKD1, CEP83, KICS2, KCNQ1, PPM1H, TRIB1, MYO1D, CAB39, TTN-AS1, NDUFA12, SPATA9,
MECR, LOC100507460, MAPKAPK5, PINX1, CFAP68, DLGAP3, CSNK2A2, LOC399815, MT-TL1, PLD6, STMN3, DPF2, MT-TC, MT-TY, COMMD3, MIS18BP1, HOXB7, NR2C1, PHAF1, TGFBR3, NAA30, ZBTB25, ZNF799, LINC00999, VCPKMT,
TEC, ADCY4, NRL, DNM1L, NDUFAF6, H2BC8, AGMAT, BTNL9, TYW5, PDE2A, HTATIP2, ITFG2, POLR2J3, IQUB, VPS29, LOC100293044, JMJD1C, SH3BGRL3, MYO1B, MED27, PWP1, ACTRT3, CCDC59, ZNF564, ATP8A1,
MAPK8, NFATC1, MMEL1, COPZ1, RNF125, CPM, MACROD2, RHCE, DERA, HMGN1, LCMT1, CDKN1C, SNHG5, DRG1, ZNF833P, CDK5RAP1, PA2G4P4, RPL23A, RAD9B, CAPNS1, RAB21, PABPC1, ZNF732, SLC25A3, CYP27B1,
GTPBP6, COX6C, IST1, C12orf43, NKD2, ZNF19, POU2F2, ZNF766, KCTD15, PGCKA1, SCFD1, MTERF3, VAC14-AS1, ANKRD31, TMEM216, RABGGTA, DNLZ, ARL1, TVP23A, MIR1182, ZNF69, ITPK1, RIDA, DCAF4, ZNF763,
ZNRF1, WASHC3, AK7, ANKS1B, LOC100129034, PLCL2, VTI1B, DMAC2, TRAPPC6B, PDGFA, DHRS7, PCBP2, SOAT2, TRMT44, CTSF, THAP1, RXYLT1, NFYB, MT-TA, LPCAT2, FRMD4A, ZNF442, CHSY1, XKR9, NUDT7,
PTEN, PISD, PLEKHG4, RANBP17, AAAS, LOC100288798, RTCB, TP53I11, KASH5, DUS4L, RAD51B, PRR15L, TSC22D3, DCLRE1C, MCF2L, ZNF812P, LTA4H, OARD1, EIF4B, CNDP2, PA2G4, ATP5MC2, SAMM50, THAP9, WDR89,
ZNF57, MAP1LC3B, GALNT6, BBOF1, MAIP1, LPIN3, MAP1LC3B2, KLHDC1, SEC61B, ARG2, KNDC1, OSGEP, RNF10, RB1, SETD3, PCLO, CNPY2, SH3D19, CYBA, TRAF6, FAM110A, FAM131B, NANS, TUT7, UPK3BL1,
RPL13AP20, RASSF1, HPS4, SNX31, XRRA1, LOC100128908, PARP8, SFR1, BABAM2, ITGA10, HSH2D, MIP, PSTK, DNAH14, FTO-IT1, FAU, CEP72, XAB2, PYCARD, TMEM50A, PROM2, FDXACB1, PYCARD-AS1, TMEM225B, ADAM8,
STAT6, NHEJ1, TMEM238, PRKAB1, MAPKAPK5-AS1, PTPRG-AS1, ZC3H8, FGFR1OP2, SMNDC1, CDK17, WASHC4, WWP2, SLC4A5, TMEM134, TKFC, LPXN, ZNF354B, ZNG1B, SLC11A2, CTCF, SLC29A3, OSBP, PKIB, PRR13, DBP,
EXOSC10, KHNYN, MT-CO2, NFXL1, POLR3A, MDP1, LOC100506314, BACE2, MT-TD, ZNF670, HERPUD1, FAM204A, FAHD2A, GOT2, MIR4700, XBP1, NR2C2AP, TCTN3, POLR1H, MYC, GOT1, DPP3, TERF2IP, ATP5F1EP2, LTO1,
CTNNBL1, AQP6, ZFYVE21, AMPD3, DHDDS, FAM76A, H3C10, RBM19, GPATCH3, LETMD1, BAIAP3, THAP3, POLR2J2, ANXA11, LINC01588, TIAL1, PIGP, PPID, RPLP0, GOLT1B, EIF4E, LOC100506014, MIR939, ZNF296, MRPL15,
DDB2, PABPC3, MEIG1, TMEM254, MGLL, CATSPERH, DMC1, DCAF17, MRPL45, NUMB, GTF2E2, TRMT5, NEK3, DUS2, MIR1291, SCAF11, CEP135, ZNF777, PRR5-ARHGAP8, C9orf43, STRN3, C1QTNF3-AMACR, AIMP1, SNORD59A, COCH,
CCDC66, SNORD15A, SLC25A28, LINC01061, C19orf48P, KIAA2013, SNRPF, TMEM267, ZNF544, C14orf93, UNC13A, ANGEL1, EMC2, NOA1, EAPP, FERMT3, SNORD50A, METTL15, INTS4, DAZAP2, ZNF273, POLA2, GPHN, EMILIN3, LZIC,
ZNRD2, ZNF431, ZBTB49, EFCAB11, CYP20A1, MLXIP, PATZ1, CBLN3, PEBP1, SKAP2, METTL5, ETS2, CS, LOC100506071, CGRRF1, MT-TT, FAM89A, DYRK4, PKP2, RPL30, CCNI, TRAPPC5, CREM, GALE, OXA1L,
MRPS30, PARP11, HNRNPH3, STAM, TAF3, ZNF16, ZCRB1, NUDT13, MIR4709, ZNF277, ZNF44, IL4R, NRBF2, BRMS1, ZNF468, CRY1, NCOA4, MT-TW, RNF141, ZNF670-ZNF695, DLG3, GORASP2, CTNNBIP1, MYEOV, HHEX,
MTCH2, HMGA1, PRDM2, EIF3F, HMGCR, SNORA24, PSD, FAM185A, FIP1L1, PRXL2B, SNHG29, LRRC61, NAPSA, WDR20, TCAF2, LAP3, IRAK4, VTI1A, ACSF3, AMACR, AASDH, PDCL3P4, DLL4, ALG10, ANP32B,
SBDSP1, ZSCAN5B, SRM, UNC79, ZBTB39, KCMF1, ZNF440, BAIAP2L1, COQ6, PNPLA3, CENPBD1P, HSD17B8, XKR8, MTIF2, PSMD9, CCDC81, DYDC2, TARS1, SNORA72, RPS10P7, RHBDD1, SMTN, IER3, POC1A, ATG14,
MUC3B, PRDM4, ACTR8, ZCCHC8, TEDC1, MRPL11, SWSAP1, PCBD2, PTPRM, KIF18A, RAPGEF5, MTHFD2, KRABD5, PTAFR, GLRX5, ANAPC7, HNF1A, CYP2R1, LINC00987, SYT15, LRP5L, LAMTOR1, RUNDC3B, ANAPC5, ARHGDIB,
PRORP, YTHDF1, ONECUT2, PAQR7, VILL, HEBP1, ZNF140, PLEK2, KLHL35, NUTF2, ZNF253, UBAP2, EMSY, COX18, RPP38, MT1E, SLC25A41, THOC3, RORA, ZNF785, ERG28, MT-TE, NAP1L1, CWF19L1, SNORD51,
BLOC1S3, RPL27A, PMS2P2, PFDN5, EBAG9, MT-TN, SNORD68, LOC645513, TAF1D, SCYL2, ZNF816, RGS10, PMCH, RAP1B, SCOC-AS1, TOP1, PEX5, PLPP5, RAD9A, TLNRD1, EEF1AKMT2, RPS19BP1, ZFP90, RCCD1, IGHMBP2,
MORC2-AS1, C3orf38, PTDSS1, KLF3-AS1, TIMM10, RSRC2, RP9P, ADAP1, LY6G5C, DNAJC11, DNAJC25, UFSP2, LDHC, MARCHF5, DGKE, IFT27, TRUB1, SELENOM, ZNF443, PRPF39, GREB1L, RNF32-DT, GATA3, PNPT1, AHCY,
CNIH1, SMIM19, PTPN6, LRR1, CNEP1R1, COMMD9, APAF1, FAM89B, MOK, ZRANB1, CHURC1, ROBO1, CFAP73, GOLGA5, NARS2, TRMO, USO1, PRKCH, WDFY1, MIIP, ZNF32, ZBTB1, ZNF511, FAM86DP, EXOSC1,
LOC100506746, NFATC3, ZNF600, NUP37, OSTF1, NLRC3, BRD1, PPP1R8, EML2-AS1, MTERF1
